# descending colon cancer

Organism: Homo sapiens
Source: Harmonizome dataset DISEASES Text-mining Gene-Disease Association Evidence Scores
Set type: disease
Association: gene-disease associations from automated text-mining of biomedical literature
Measurement: association by text-mining

Genes (7):
- GLE1 (GLE1 RNA export mediator)
- ZNF135 (zinc finger protein 135)
- APP (amyloid beta precursor protein)
- MSH2 (mutS homolog 2)
- ALPG (alkaline phosphatase, germ cell)
- ALPP (alkaline phosphatase, placental)
- ALPL (alkaline phosphatase, biomineralization associated)
